autosomal recessive nonsyndromic deafness 110
Caenorhabditis elegans, Alliance of Genome Resources disease annotations

An autosomal recessive nonsyndromic deafness characterized by prelingual, bilateral hearing loss that has material basis in homozygous or compound heterozygous mutation in the COCH gene on chromosome 14q12.

Identifier: DOID:0111644
Synonyms: autosomal recessive deafness-110; DFNB110; HEARING LOSS, AUTOSOMAL RECESSIVE 110
Parent terms: is a autosomal recessive nonsyndromic deafness
Evidence codes: IEA electronic annotation

Associated genes (1):
- K09E2.1 (VWFA domain-containing protein): implicated via orthology, IEA based on COCH (Hsa)
